L-amino acid transmembrane transporter activity
Bos taurus, Gene Ontology annotations

Enables the transfer of an L-amino acid from one side of a membrane to the other. L-amino acids are the L-enantiomers of amino acids.

Identifier: GO:0015179
Parent terms: is a amino acid transmembrane transporter activity; is a carboxylic acid transmembrane transporter activity
Child terms with annotated genes: L-ornithine transmembrane transporter activity (3); L-histidine transmembrane transporter activity (5); L-valine transmembrane transporter activity (1); L-glutamate transmembrane transporter activity (12); L-alanine transmembrane transporter activity (5); L-asparagine transmembrane transporter activity (6); L-aspartate transmembrane transporter activity (7); L-cystine transmembrane transporter activity (2); L-glutamine transmembrane transporter activity (8); L-isoleucine transmembrane transporter activity (2); L-lysine transmembrane transporter activity (6); L-leucine transmembrane transporter activity (3); L-methionine transmembrane transporter activity (1); L-phenylalanine transmembrane transporter activity (1); L-proline transmembrane transporter activity (4); L-serine transmembrane transporter activity (3); L-threonine transmembrane transporter activity (1); L-tryptophan transmembrane transporter activity (1); L-cysteine transmembrane transporter activity (2); L-arginine transmembrane transporter activity (13); L-kynurenine transmembrane transporter activity (1); N(6),N(6),N(6)-trimethyl-L-lysine transmembrane transporter activity (1)
Aspect: molecular function
Evidence codes: IBA biological aspect of ancestor; IEA electronic annotation

Genes annotated directly (2):
- SLC43A1 (solute carrier family 43 member 1): enables, IBA; IEA
- SLC43A2 (solute carrier family 43 member 2): enables, IEA; IBA

Genes annotated directly: enables, IBA (5):
- LOC506670 (solute carrier family 7 member 13)
- SLC38A10 (solute carrier family 38 member 10)
- SLC38A11 (solute carrier family 38 member 11)
- SLC38A8 (solute carrier family 38 member 8)
- SLC7A8 (solute carrier family 7 member 8)

Genes annotated directly: enables, IEA (5):
SLC1A4, SLC1A5, SLC22A2, SLC3A1, SLC47A1

Further genes annotated to more specific terms (40):
- SLC7A3 (solute carrier family 7 member 3)
- TMEM44 (transmembrane protein 44)
- SLC7A1 (solute carrier family 7 member 1)
- SLC25A45 (solute carrier family 25 member 45)
- SLC38A7 (solute carrier family 38 member 7)
- SLC1A3 (solute carrier family 1 member 3)
- SLC38A5 (solute carrier family 38 member 5)
- SLC38A6 (solute carrier family 38 member 6)
- SLC6A20 (solute carrier family 6 member 20)
- SLC17A6 (solute carrier family 17 member 6)
- SLC38A3 (solute carrier family 38 member 3)
- SLC25A12 (solute carrier family 25 member 12)
- SLC15A4 (solute carrier family 15 member 4)
- MFSD12 (major facilitator superfamily domain containing 12)
- SLC25A15 (solute carrier family 25 member 15)
- SLC7A11 (solute carrier family 7 member 11)
- SLC7A6 (solute carrier family 7 member 6)
- SLC6A15 (solute carrier family 6 member 15)
- SLC1A7 (solute carrier family 1 member 7)
- SLC7A9 (solute carrier family 7 member 9)
- UCP2 (uncoupling protein 2)
- SLC25A22 (solute carrier family 25 member 22)
- SLC36A4 (solute carrier family 36 member 4)
- SLC7A2 (solute carrier family 7 member 2)
- LOC504861 (solute carrier family 7 (cationic amino acid transporter, y+ system), member 3-like)
- SLC1A1 (solute carrier family 1 member 1)
- CTNS (cystinosin, lysosomal cystine transporter)
- SLC36A1 (solute carrier family 36 member 1)
- SFXN3 (sideroflexin 3)
- SLC36A2 (solute carrier family 36 member 2)
- LOC525820 (cationic amino acid transporter 3)
- SLC66A1 (solute carrier family 66 member 1)
- SLC17A7 (solute carrier family 17 member 7)
- SLC38A2 (solute carrier family 38 member 2)
- SFXN1 (sideroflexin 1)
- MGC138914 (uncharacterized LOC512219)
- SLC38A1 (solute carrier family 38 member 1)
- SLC38A9 (solute carrier family 38 member 9)
- SLC25A13 (solute carrier family 25 member 13)
- SLC25A29 (solute carrier family 25 member 29)
